Organism: Homo sapiens
Source: miEAA, HMDD precursor

microRNAs (37):
- hsa-mir-145
- hsa-mir-155
- hsa-mir-143
- hsa-mir-92a-1
- hsa-let-7a-5p
- hsa-mir-217
- hsa-mir-876
- hsa-mir-223
- hsa-mir-1266
- hsa-mir-21
- hsa-mir-26b
- hsa-mir-19a
- hsa-mir-33a
- hsa-mir-197
- hsa-mir-423
- hsa-mir-203a
- hsa-mir-146a
- hsa-mir-106a
- hsa-mir-18a
- hsa-mir-125b-2
- hsa-mir-17
- hsa-mir-492
- hsa-mir-369
- hsa-mir-19b-1
- hsa-mir-125b-1
- hsa-mir-20a
- hsa-mir-378a
- hsa-mir-100
- hsa-mir-142
- hsa-mir-150
- hsa-mir-210
- hsa-mir-340
- hsa-mir-193b
- hsa-mir-130a
- hsa-mir-99a
- hsa-mir-146b
- hsa-mir-31

microRNA set: Psoriasis
